# NERVOUS SYSTEM DISEASE

Organism: Homo sapiens
Source: Enrichr library Jensen DISEASES Curated 2025
Set type: genes associated with a disease
Resource: http://diseases.jensenlab.org/

Genes (1540):
CHMP4B, PISD, PEX7, GPR156, SLC12A6, GRAP, PHF6, VPS50, TXN2, CRX, POLR3K, EBP, ABCC1, YARS1, GABRA1, SMCHD1, ZNHIT3, GAD1, RECQL4, C1QC, HSD17B10, WNT10A, SLC25A22, RDH5, PARK7,
PLEKHG2, NEMF, PRPF3, DRD5, ZNF469, CUX2, IL6, ATP1A2, ABCD1, TMEM222, RGS9, FILIP1L, KMT2D, GRIA2, B9D1, NEK2, FGD4, MKS1, JPH1, SHQ1, TMEM106B, TLCD3B, ABHD5, FREM2, SPTBN4,
VSX1, FOXG1, CRYBB2, TECTA, TEK, CNGA1, SLC39A14, CAMSAP1, PIGA, MARCHF6, GRM7, ASCC1, WDR73, POLR3B, GLRB, DCN, MTHFR, PCARE, EYS, DIABLO, CRIM1, CHRNB1, PRKCG, CNP, NRROS,
HID1, CEP85L, FNBP4, GJB1, DRP2, CHRNE, HSPG2, SIPA1L3, SNF8, ADSL, ALG2, ZNF408, PI4KB, TMEM163, CTNNB1, AP4M1, GLUL, HCN4, AADAC, VAC14, GOT2, ZIC4, PRKRA, CLN5, LGI1,
USP48, CAPRIN1, EIF2B5, TUBB2B, CPA6, PDE6A, CLU, FOXE3, IGHMBP2, SETD1A, DCTN1, FAM161A, PDE6H, ZIC1, FMR1, ABCA2, PDZD7, PRPF31, MYOC, ARHGEF10, GUF1, OTOGL, BCOR, ARHGEF18, CYP7B1,
SIK1, PDE6G, BGN, SLC33A1, RHO, GRIP1, LETM1, CLDN11, LRIT3, PLA2G6, SRPX2, CRYBA2, CABP2, TREX1, GABRG2, SMPX, OPTN, LSS, ARSG, GRIK2, HEPACAM, TRAPPC2L, HACE1, TCTN1, FDXR,
WASF1, KCNK5, RP1, MIP, MYO1F, TFAP2A, CA4, NCDN, ADAM9, BEAN1, TMEM107, CCDC50, KIF1B, CHRNA1, MAST3, P4HTM, GAS2, CHRNA4, VPS11, CLN3, ZIC2, CAD, CDK19, VWA3B, EXOSC3,
CENPE, CHRND, BUB1, MARVELD2, RANBP2, FGF12, ELP3, ANKLE2, EXOSC8, CTNNA2, EXOC8, RUBCN, NLRP3, UNC119, SAG, NHS, CEP135, CWF19L1, KIF1A, PIGQ, DNAJC5, HOMER2, ALMS1, SNRNP200, ASB10,
ANG, EML1, ST3GAL3, PIGF, NOTCH3, TRRAP, TOX3, PRUNE1, CSNK2B, ADAM22, IMPG2, NMNAT1, IL2RA, RAB39B, PRX, INPP5E, SGCE, KCNB1, DIAPH1, COQ8A, ROM1, SCN9A, ATP1A1, COPB2, DNMT1,
GIPC3, SH3TC2, ARSA, CRYGS, ARMS2, THOC1, EIF2AK2, CCDC88C, TRPC3, TRIP4, DAGLA, NBEA, PCDH15, REPS1, ROR1, APCS, SPG11, CACNB4, MATR3, GRM1, C9orf72, COPB1, ZFYVE26, RBP3, FKRP,
SCO2, PIGL, SLC25A1, ATP7A, RELN, AGBL1, ITPR3, CLCN6, CLRN2, CRYGD, FRMD7, RXYLT1, CACNA1F, NAGA, BRAT1, AGPS, SKOR1, NEK1, CACNA1G, PITRM1, SLC52A3, SNX3, EPM2A, ATG5, TNFRSF10A,
CNGA3, CEP41, ATP6V0A1, MPPED2, KCNT2, LRRK2, RTN2, SEMA6B, ABCA4, SCYL1, KPNA3, TSEN2, PYCR2, LMNA, POMK, CPLX1, KNL1, SPTLC2, EIF2B4, KATNB1, VRK1, MTMR2, NEDD4L, FTL, VPS53,
FOXL2, MDH2, KIF11, TPRKB, ELP1, EXOSC1, MINAR2, NAXE, ATG7, ALS2, HMGB3, DPYD, SLC35A3, AP1S1, TYMP, EXOSC9, WDR4, CFDP1, IDH3A, TKFC, RP9, LOXHD1, ATM, HTRA1, NPRL2,
FBXO38, GALC, CRYGC, SLC52A2, SLC25A19, DYNC1H1, LAMC1, GJB6, SMOC1, SHH, GAB1, NPRL3, MCM3AP, GJA1, PNPO, TBX22, SAMD9L, TRAK1, WDR45B, P2RX2, DNM2, SNCAIP, CLPB, NT5C2, TIAM1,
CFHR2, ATP6V1A, FGF13, RIPOR2, BAG3, KRT3, DBH, PPIP5K2, LRP2, MAF, CHD2, CELF2, VAMP1, TCTN2, ASPA, HSPB1, DENND5A, DSTYK, SMN1, CRELD1, DAO, APP, MTOR, C3, SACS,
FICD, NUDT2, STAG2, PLP1, SASS6, WASHC5, IDH3B, S1PR2, RAB3GAP2, PANK2, PPT1, ZFHX3, SERPINA3, GNAT2, CCM2, PIK3C2A, NAGLU, PNKP, PRIMPOL, PRDM12, RNF2, GRXCR1, ATXN7, VPS13C, RRM2B,
DEPDC5, GFPT1, UFSP2, XK, CD164, CNTNAP1, LRP4, PRICKLE2, CYFIP2, PRDM8, KIF1C, AMPD2, C2, MYH14, KCNJ13, SMG8, TBC1D24, PIGP, CHCHD2, USH1C, TUBA4A, TTBK2, GON7, SORL1, PHOX2B,
EFEMP1, GABRA2, TSEN54, RARB, CACNA1C, TWNK, GABRB1, SDCCAG8, GDAP1, PLD3, FBXO7, LMO1, FLNA, NARS1, TECPR2, BTBD9, ERCC6, RTN4IP1, ITPA, AP5Z1, SLC24A1, CIZ1, HTRA2, SLC12A5, AP4B1,
SLC30A10, SV2A, ATXN10, TRMU, MPZL2, PMPCB, MTHFS, PREPL, VIM, GABRA3, XRCC1, KLHL7, CACNA1E, FTH1, ARSB, CRYM, SLC13A5, WDR19, PPP2R2B, GPR101, STRA6, NPTX1, MSRB3, HGF, FKTN,
RDH11, WDR62, RBP4, VPS41, ESPN, SBF1, GABRA5, FYCO1, ACBD5, APOA1, TUBGCP4, FBLN5, BMP4, CFHR3, NCAPD2, GLI2, TTLL5, ELMOD3, PSAP, TCTN3, SEPTIN9, ZEB2, TSC1, HSPB8, FAM111A,
HK1, EIF2S3, PCYT1A, NSRP1, SUOX, COL8A1, RARS1, COL6A3, POMT2, CEACAM16, RGR, TMEM63A, COL4A4, STXBP1, MUSK, ARFGEF1, USP45, CTDP1, IFT140, ADAMTSL4, DNM1, DDHD1, DMPK, CCNF, USH1G,
ATP2B2, SYT2, VSX2, C12orf57, NAXD, NR2E3, WFS1, PANK4, AP3B2, TMEM132E, RP1L1, ZNF423, GRN, CCT5, POU3F4, TREM2, NOP10, RDH12, ACTA2, SPNS2, PRKN, PRPH, WHRN, COL2A1, TSC2,
GBA2, CLCC1, NPHP1, FBXO28, KCND2, OPA3, GALK1, C1QB, COL4A6, DPP6, ABCB6, SEMA3E, GSK3B, WNK1, SCAF4, CYP2U1, MME, ALK, EGR2, HSPB3, AGO1, GLS, CDKL5, ZFYVE27, CLIC5,
KCNA4, TTR, DOCK9, PRPF6, CX3CR1, SYNE1, PRICKLE3, IGBP1, VWA1, ELOVL4, HCN2, PARS2, HNRNPU, CHD5, GDAP2, CDHR1, RAPGEF2, ATXN2, SCAPER, SPTBN2, LRTOMT, FGF14, UNC45B, PIGB, P4HA2,
SNIP1, AHI1, PDE6D, SUGCT, VPS37A, LEMD2, RIMS1, CNNM2, SLC44A4, TRPM7, VAPB, ERBB2, SOX2, TMEM231, ASPM, KIF21A, NRL, TH, EYA4, NEUROD2, PIGS, CTSD, APC2, HSPD1, RGS9BP,
SYNE4, LIPC, TGIF1, GCH1, RALGPS2, KITLG, PHOX2A, WDR36, COQ2, NPHP4, YWHAE, FZD5, ESRP1, RAX, CHAT, ESRRB, CC2D2A, FGFR1, TCF4, PCDH19, ATP2A2, NALCN, STUB1, CACNA1B, DNAJC30,
SCN2A, CEP152, MSMO1, BEST1, TMTC4, EPRS1, ACTL6B, NDE1, FOXO1, ZNF335, BFSP1, MVK, CDC14A, NTRK2, NHLRC1, AOPEP, WDR45, BCAP31, TDP1, ACO2, HCN1, PRPH2, PLS1, MFSD2A, TMPRSS3,
CYP27A1, FOLR1, STAT1, EXOC7, SOD1, HGSNAT, ANO3, IFT54, DTYMK, PCYT2, DNAJC13, STIL, SCD5, SCLT1, TNRC6A, USH2A, TTC8, CEP104, SPATA7, GCNT2, THG1L, TCOF1, MECP2, KCNC2, NAA10,
B4GAT1, ADCY1, PJVK, GPR143, CNGB3, ZNF526, PUM1, PI4K2A, DEAF1, ELOVL5, PHACTR1, HPDL, PRSS56, MEF2C, PNPT1, KCNC3, GUCA1A, SIX1, SLC7A14, TMEM216, TAF1, NUP188, RRP7A, KCNH1, CLDN14,
PCDH12, CYLD, CFHR5, CNOT1, FXN, TBC1D32, EPS8, MCM2, GRHL2, MAK, ACTG1, SLC45A1, LONP1, SLC1A2, FZD4, MET, MYO15A, GSTM1, UBQLN2, KCNN2, NAPB, SMARCB1, OTUD6B, REEP2, PSEN1,
SLC39A5, TFG, ANXA11, LNPK, MYO3A, FBP2, CEP290, HSF4, TRAPPC10, PTPA, TDRD7, ATP1B1, MAB21L2, TMEM240, DNAJC3, KIAA0586, CHN1, RLBP1, ARX, CLDN9, DGUOK, RPGRIP1L, MED11, PRDX3, ALDH1A3,
KANK4, TMEM237, TM2D3, RNF170, LRP12, MPV17, TPP1, ITPR1, PLCB1, IGSF9B, CFB, IARS2, EIF4G1, TJP2, SARS1, TNF, PRPS1, CRB2, VCAN, PIGH, CLCN3, GUCA1B, WARS1, FA2H, ERCC1,
CLN6, POLR3A, ACTB, CLCN2, COL5A1, EEF1A2, PLEC, SMN2, DCC, CACNA2D1, ATP2B3, SCN1A, FIG4, OTOA, CRYBA1, BSND, GNB3, MEIS1, CDON, YAP1, KLC2, MYH9, MFN2, GSDME, SEPSECS,
HEXA, COA7, JRK, CDK5, MYO6, SLC12A2, USP7, TMX2, VARS1, PROM1, SYNJ1, KCNQ3, TSPOAP1, LMNB2, RPGR, CTU2, CADM3, POC1B, SIX3, EMC1, CACNA2D4, ERLIN2, CRYBB1, RFC1, MAG,
KIAA1549, ST3GAL5, SETX, PFN1, NDP, HDAC4, EPHA10, MACF1, BARD1, COQ4, RPIA, CRYAA, AIMP2, EIF2B3, CASP2, FUS, TIMM8A, NSF, CIB2, PNPLA6, ARL6, TMC1, CEP78, COL4A1, PSMC3,
PLCH1, GNPAT, SNCA, FARSB, COL4A3, AGRN, HLA-A, TIA1, WDFY3, SNX14, CHD7, SLC17A8, TBCD, OPN1SW, THAP11, FAR1, PRRT2, ARHGEF9, PDK3, EPHA2, SALL4, GABRB2, GBE1, TBL1Y, OFD1,
SNAP29, DNMBP, TMTC3, CSF1R, SLC6A5, LOX, RAB32, PAX6, GBF1, GABRD, AIMP1, YRDC, SPTLC1, TTC21B, ALG14, REEP6, CNTNAP2, PORCN, CTSF, VCP, FRK, CACNA1D, COL18A1, SLC44A1, F13B,
ATN1, CSPP1, HMCN1, LRSAM1, FSCN2, VAX1, SLC9A1, DHDDS, IMPDH1, PIGU, NARS2, L1CAM, DOCK7, PAK1, SIX6, NR4A2, BFSP2, PMP22, DHX38, SLC24A3, KCNK4, GRIN2B, GFER, B3GALNT2, TUBB4B,
COX6A1, PAFAH1B1, RAPSN, MITF, TLR4, TRIM2, SEMA4A, CTSB, SCN3A, VPS4A, KRT12, LCA5, AARS1, UBAP1, DEGS1, NOTCH2NLC, MTPAP, OPN1LW, MAP1B, ATOH7, RNF213, GREB1L, ARL6IP1, ILDR1, NDRG1,
AHR, NUP107, GAL, CERKL, PPFIBP1, PDE6C, KIF14, ATP1A3, POU4F3, FOXC1, PQBP1, POMT1, ATP13A2, KCNT1, LMX1A, TOE1, FGF8, TBK1, CFHR1, CETP, TARDBP, KCNJ10, COQ7, CAST, EXOSC2,
ATP2A1, CHM, AGK, GDF6, GRXCR2, HCCS, MAP2K5, CDH23, DBN1, GPATCH3, CPSF3, SORD, TP73, SERPINA1, TRAPPC6B, LTBP2, SIRT2, AARS2, GAN, GLRA1, SPAST, RAB7A, VPS35, SALL1, TNC,
SMPD1, SLC35A2, OTOF, LMNB1, REST, FADD, SNAP25, PLCE1, CST3, SLC7A6OS, SRD5A3, CHCHD10, KCNV2, RPGRIP1, LITAF, ADGRV1, CRADD, RAB3GAP1, VWA8, KRIT1, GRIN2D, POLR3C, TMEM138, GSN, ARR3,
APTX, GJA8, HTT, EPS8L2, PTRH2, CPT1C, PTPRD, IRF2BPL, KCNH5, HIP1, PDCD6IP, SLC2A1, CRYAB, PDXK, DISP1, BICD2, HIKESHI, CIT, ATP11A, RORA, IREB2, SLC5A6, GPSM2, HLA-B, MYCN,
PHC1, RS1, PACS2, DOK7, TENM3, ALG13, UBA1, SQSTM1, COCH, PPP2R3C, TUBB3, SPG7, NOTCH2NLA, GSK3A, RAB10, HEXB, GNAO1, KIF7, RNF13, UBQLN4, FAT2, TOPORS, SYT14, PRDM16, RB1,
SLC1A3, PI4KA, UCHL1, ARV1, CFI, ITM2B, KCTD17, TRPM3, ATXN1, GJB2, CDK6, IFT172, PIGK, TDP2, GNAL, TANGO2, TRPV4, MAP2, SCN4A, NUP37, CHP1, KIDINS220, MED25, HKDC1, COASY,
LTF, SLC35B2, RARS2, DST, YWHAG, KCNC1, BBS2, COL1A1, GRIN2A, UNC80, DHTKD1, PDE6B, LRPAP1, ZNF513, SERPINB6, GOSR2, SALL2, TBC1D20, INPP5K, CCDC88A, IL1A, ADAM10, POLR1A, POMGNT1, RPE65,
ATL3, RETREG1, LAMB1, DNAJC6, DIAPH3, SLC4A11, SELENOI, ERCC2, KCNQ4, IL10, ERBB4, CRB1, DAB1, ECHS1, RAB28, CHMP2B, PRCD, ACER3, NFU1, NGF, TNFRSF1A, POLR1C, SLC32A1, SLC26A5, SURF1,
PRPF8, TUBA1A, GSX2, CYP4V2, KIF2A, KIF3B, NODAL, TMEM63C, POMGNT2, SLC9A6, EFHC1, EEF2, GNAT1, DSPP, HPSE2, PHF21A, TMEM230, CLP1, PDYN, OPN1MW, OXR1, DCX, TBP, SPTSSA, SLC6A1,
GABBR2, GABRB3, THAP1, TIMM50, BMP7, MED27, FZR1, CFAP410, PNKD, PTRHD1, GUCY2D, NKX6-2, CHKA, ATP5MC3, GIGYF2, PDE1C, WWOX, UQCRC1, MFRP, NEFL, AP4E1, SETD1B, UBTF, GJB3, ATL1,
GCSH, C1QA, OSBPL2, COL8A2, CLRN1, VPS13D, CHRNB2, HARS1, IER3IP1, LRP5, CFH, MAPT, LIM2, MARS1, STRC, AR, MYO7A, DPAGT1, YWHAQ, SAMD12, CRPPA, C19orf12, HNRNPA1, RHOBTB2, NRP1,
PAX2, KIF5A, FGGY, NIPA1, GDF3, RAD51, SLC5A7, RAX2, LOXL1, ENTPD1, INF2, ADGRG1, SIGMAR1, SCN11A, TSPAN12, CDK5RAP2, POLG, TSPEAR, PITX2, SLC12A1, TULP1, TP53RK, ARFGEF2, ASAH1, CAPN1,
HINT1, YIPF5, TMEM67, ATOH1, CABP4, APOE, ACBD6, PRICKLE1, EXOC2, ARL13B, CAPN15, EPG5, ERLIN1, GNB4, RDX, GRIN1, PKHD1L1, CLDN19, POLR1D, CYP1B1, TMIE, PTPN23, NDUFS2, KAT6B, COL13A1,
CHMP1A, FRRS1L, PIGN, AMFR, OAT, IQCB1, TRNT1, SERPINI1, UFM1, DHX16, PPP5C, ZNF644, LAGE3, RORB, SLC26A4, HLA-DRB1, PRNP, GARS1, ABCA7, FLVCR1, GFAP, IL7R, MFSD8, NCAPD3, TUBB4A,
PITX3, BDP1, ASTN2, KCND3, TBCE, FRAS1, FITM2, GPR179, ERCC5, TMCO1, TIMP3, WBP2, KCNA1, FARS2, AP2M1, JAG1, CRYBB3, BCKDK, MEF2D, GRK1, KCTD7, SCN8A, ABHD12, DCAF8, SPART,
PITPNM3, TUBGCP2, SLC31A1, CRYGB, COL11A1, RBMX, DRAM2, ANO10, C2CD3, EIF2B2, IL6R, PRPF4, TMEM98, SAMD11, PSEN2, ACOX1, PDCD10, GRID2, RP2, STX1B, NUP133, GJC2, CNGB1, MBP, NCAPH,
REEP1, TOR1A, PCNA, LRAT, SBF2, GJA3, CACNA1H, ATIC, TSEN34, CEP120, RNASET2, HPCA, IBA57, PMPCA, ROGDI, YWHAZ, ALDH18A1, CHRNA2, FREM1, ADRA2B, NOP56, ATP6AP2, NECAP1, SLC6A3, LHFPL5,
UGDH, SPTAN1, SLC1A4, NACC1, AFG3L2, STX4, AP4S1, KCNQ2, COLQ, MECR, APLP1, IMPG1, DKC1, SLC18A3, SLC4A4, KCNA2, DDHD2, AGBL5, VPS13A, SDHA, PMP2, KARS1, ATXN3, UBA5, CLN8,
PCLO, SLC25A46, CYP27B1, CNR1, SMC1A, SPG21, TUBG1, SMARCA4, FOXH1, PIGT, CNNM4, A2M, NUP54, DMXL2, SLC38A3, QARS1, MLC1, MYO9A, OSGEP, RD3, CACNA2D2, PLEKHG5, AIFM1, COL10A1, MAFB,
SUMF1, EIF2B1, C9, DALRD3, SLC19A3, DNAJB2, SGPL1, SYN1, OTX2, AIPL1, EXT2, TGM6, FNDC3B, UNC5C, CACNA1A, YEATS2, CNPY3, MERTK, GRM6, NYX, OCRL, KMT2B, RNF220, COL11A2, PINK1,
TRPM1, CUL3, CFHR4, ZEB1, PIK3R5, CRYBA4, PTPRQ, SCN1B, DLL1, DAG1, SCARB2, TMX3, MICAL1, MARS2, ALDH7A1, ATP6V0C, VPS16, ABHD16A, TMEM43, BSCL2, MORC2, STAT3, PTCH1, B9D2, KCNMA1,
EMILIN1, CSTB, SLC16A12, TMEM175, TPRN, GNAI1, TMEM151A, CEP250, NTF4, WARS2, TRIOBP, ARL2, NEFH, CRAT, CASR, OPA1, CPLANE1, CERS1, FBN1, MCPH1, DCTN2, SZT2, NHLRC2, HMX1, SPR,
CARF, TGFBI, PLPBP, GALT, CNTN2, AGTPBP1, LARGE1, OTOG, PHYH, SLC18A2, DCDC2, B4GALNT1, IL1RN, PPP3CA, UGP2
